# AT1G22810 binding targets

Organism: Arabidopsis thaliana
Source: Plant Cistrome DAP-seq (O'Malley et al. 2016)
Assay: DAP-seq on PCR-amplified, unmethylated leaf genomic DNA
Peaks: 4672
Target rule: peak summit from 1,000 bp upstream to 200 bp downstream of the gene start

Genes with a peak near their start (1594):
3xHMG-box2, AARE, ABA2, ABCB1, ABCB16, ABCB22, ABCB9, ABCC7, ABCG12, ABCG19, ABCG5, ABCI21, ABO5, ABR1, ACA4, ACD1-LIKE, ACD32.1, ACO1, ACR7, ADK1, ADS2, ADT1, AFH1, AGF1, AGL14,
AGL30, AGL75, AGO10, AGP17, AGP18, AGP23, AGP5, AHG1, AHP5, AIRP2, AKRP, ALC, ALE2, ALKBH2, ALMT9, AMK2, AMR1, APE1, APG8A, APTX, ARAD2, ARF1, ARF16, ARF17, ARF18,
ARI8, ARIA, ARLA1C, ASA2, ASHR2, AT1G01230, AT1G01350, AT1G01471, AT1G01810, AT1G01930, AT1G01940, AT1G02070, AT1G02305, AT1G02540, AT1G02550, AT1G02710, AT1G02960, AT1G02965, AT1G03350, AT1G03520, AT1G04200, AT1G04560, AT1G04670, AT1G04684, AT1G04910,
AT1G04930, AT1G04945, AT1G05860, AT1G06148, AT1G06640, AT1G07030, AT1G08165, AT1G08210, AT1G08710, AT1G08845, AT1G08870, AT1G08890, AT1G09575, AT1G09730, AT1G10090, AT1G10747, AT1G10865, AT1G11125, AT1G11230, AT1G11380, AT1G11540, AT1G11550, AT1G11560, AT1G11572, AT1G11640,
AT1G11785, AT1G11850, AT1G11930, AT1G12064, AT1G12440, AT1G13350, AT1G13370, AT1G13390, AT1G13820, AT1G13930, AT1G14450, AT1G14590, AT1G14670, AT1G14680, AT1G15825, AT1G15830, AT1G16445, AT1G16520, AT1G16680, AT1G16840, AT1G17620, AT1G18486, AT1G18490, AT1G18680, AT1G19110,
AT1G19310, AT1G19500, AT1G19530, AT1G19960, AT1G19970, AT1G19980, AT1G20100, AT1G20270, AT1G20280, AT1G21010, AT1G21680, AT1G21790, AT1G22410, AT1G22700, AT1G22830, AT1G23220, AT1G23300, AT1G23410, AT1G23600, AT1G24290, AT1G24577, AT1G24600, AT1G25320, AT1G25400, AT1G26100,
AT1G26160, AT1G26640, AT1G26650, AT1G26660, AT1G27050, AT1G27120, AT1G27135, AT1G27210, AT1G27990, AT1G28070, AT1G28530, AT1G28540, AT1G28685, AT1G29270, AT1G29290, AT1G29470, AT1G29530, AT1G29540, AT1G29720, AT1G30475, AT1G30800, AT1G31150, AT1G31220, AT1G31240, AT1G31720,
AT1G32290, AT1G32928, AT1G33250, AT1G33265, AT1G36095, AT1G36150, AT1G36675, AT1G44085, AT1G47271, AT1G47340, AT1G47497, AT1G48590, AT1G49140, AT1G49475, AT1G50270, AT1G50450, AT1G50980, AT1G51410, AT1G51720, AT1G52342, AT1G52510, AT1G52860, AT1G53010, AT1G53640, AT1G54520,
AT1G54670, AT1G54890, AT1G55040, AT1G55365, AT1G55625, AT1G55630, AT1G55950, AT1G56080, AT1G56085, AT1G56180, AT1G56540, AT1G57630, AT1G60230, AT1G60380, AT1G60525, AT1G60750, AT1G61575, AT1G62010, AT1G62330, AT1G62333, AT1G62422, AT1G62490, AT1G63535, AT1G63540, AT1G63660,
AT1G64500, AT1G65070, AT1G65080, AT1G65950, AT1G66235, AT1G66540, AT1G66870, AT1G67360, AT1G67920, AT1G68270, AT1G68340, AT1G68500, AT1G68568, AT1G68770, AT1G69080, AT1G70150, AT1G70650, AT1G71180, AT1G71370, AT1G71420, AT1G71430, AT1G71530, AT1G71850, AT1G71950, AT1G72070,
AT1G72110, AT1G72120, AT1G72170, AT1G72175, AT1G72530, AT1G73320, AT1G73750, AT1G74240, AT1G74370, AT1G74545, AT1G75000, AT1G75460, AT1G75710, AT1G75860, AT1G75870, AT1G76020, AT1G76185, AT1G76880, AT1G76970, AT1G77680, AT1G77780, AT1G77830, AT1G77840, AT1G77880, AT1G78010,
AT1G78040, AT1G78070, AT1G78560, AT1G78760, AT1G78780, AT1G78850, AT1G79030, AT1G79290, AT1G79300, AT1G79660, AT1G80060, AT2G01010, AT2G01020, AT2G01021, AT2G01023, AT2G01060, AT2G01070, AT2G01422, AT2G01480, AT2G01680, AT2G01720, AT2G01740, AT2G01790, AT2G02780, AT2G03250,
AT2G04090, AT2G04100, AT2G04190, AT2G04280, AT2G04865, AT2G05590, AT2G05812, AT2G05995, AT2G07750, AT2G08986, AT2G10602, AT2G11462, AT2G13440, AT2G13450, AT2G13660, AT2G13960, AT2G14000, AT2G14045, AT2G14255, AT2G14288, AT2G14289, AT2G15695, AT2G16019, AT2G16020, AT2G16586,
AT2G16750, AT2G16990, AT2G17350, AT2G17360, AT2G17930, AT2G17940, AT2G19240, AT2G19410, AT2G19630, AT2G20780, AT2G20784, AT2G21130, AT2G21480, AT2G21690, AT2G21700, AT2G22270, AT2G22280, AT2G22420, AT2G22900, AT2G23118, AT2G23120, AT2G23348, AT2G23390, AT2G23672, AT2G24410,
AT2G24560, AT2G24945, AT2G25130, AT2G25460, AT2G25530, AT2G25697, AT2G25760, AT2G29520, AT2G30560, AT2G30680, AT2G31140, AT2G31218, AT2G31220, AT2G31940, AT2G32040, AT2G32360, AT2G32415, AT2G33051, AT2G33175, AT2G33300, AT2G33550, AT2G33690, AT2G33780, AT2G34100, AT2G34300,
AT2G34370, AT2G34530, AT2G35920, AT2G36030, AT2G36090, AT2G36130, AT2G36140, AT2G36145, AT2G36300, AT2G36695, AT2G36970, AT2G37195, AT2G37200, AT2G37310, AT2G37320, AT2G37580, AT2G37585, AT2G37980, AT2G38365, AT2G38870, AT2G39020, AT2G39415, AT2G39710, AT2G40116, AT2G40130,
AT2G40200, AT2G40233, AT2G40600, AT2G40760, AT2G40770, AT2G40780, AT2G41178, AT2G41470, AT2G41600, AT2G41610, AT2G41760, AT2G42170, AT2G42270, AT2G42320, AT2G42425, AT2G42520, AT2G42920, AT2G43140, AT2G43235, AT2G43580, AT2G44040, AT2G44410, AT2G44630, AT2G44640, AT2G45161,
AT2G45290, AT2G45434, AT2G45590, AT2G45700, AT2G45710, AT2G45780, AT2G46120, AT2G46200, AT2G46290, AT2G46520, AT2G46535, AT2G46900, AT2G47610, AT2G47710, AT2G47720, AT2G47960, AT3G01060, AT3G01210, AT3G01360, AT3G01430, AT3G01572, AT3G01620, AT3G01630, AT3G01720, AT3G01730,
AT3G01760, AT3G01920, AT3G02640, AT3G02645, AT3G02740, AT3G03270, AT3G03280, AT3G03500, AT3G03847, AT3G03852, AT3G03890, AT3G03920, AT3G03990, AT3G04040, AT3G04140, AT3G04160, AT3G04650, AT3G05130, AT3G05570, AT3G06035, AT3G06142, AT3G06150, AT3G06160, AT3G06170, AT3G06320,
AT3G07025, AT3G07115, AT3G07340, AT3G07470, AT3G07480, AT3G08670, AT3G08810, AT3G09310, AT3G09410, AT3G09430, AT3G09440, AT3G09505, AT3G09540, AT3G09550, AT3G09630, AT3G09860, AT3G09980, AT3G10439, AT3G10440, AT3G10526, AT3G10720, AT3G10810, AT3G10930, AT3G11591, AT3G12345,
AT3G12350, AT3G12502, AT3G13175, AT3G13500, AT3G13594, AT3G13686, AT3G13700, AT3G13740, AT3G13780, AT3G13840, AT3G13910, AT3G14870, AT3G14890, AT3G15180, AT3G15240, AT3G15251, AT3G15480, AT3G15520, AT3G15590, AT3G15780, AT3G17130, AT3G17400, AT3G17640, AT3G17720, AT3G17920,
AT3G18250, AT3G18282, AT3G18310, AT3G18360, AT3G18362, AT3G18535, AT3G18870, AT3G18880, AT3G19274, AT3G19370, AT3G19470, AT3G19500, AT3G19560, AT3G19630, AT3G19920, AT3G19990, AT3G20390, AT3G21755, AT3G21790, AT3G22070, AT3G22180, AT3G22600, AT3G22620, AT3G22980, AT3G23090,
AT3G23300, AT3G23660, AT3G23760, AT3G23770, AT3G24068, AT3G24190, AT3G24516, AT3G24517, AT3G24530, AT3G24542, AT3G24600, AT3G24840, AT3G24850, AT3G24860, AT3G25060, AT3G25210, AT3G25805, AT3G25990, AT3G26110, AT3G26115, AT3G26130, AT3G26470, AT3G26590, AT3G26700, AT3G26930,
AT3G26950, AT3G27025, AT3G27120, AT3G27416, AT3G27420, AT3G27600, AT3G27610, AT3G27680, AT3G28140, AT3G28321, AT3G28330, AT3G28480, AT3G29240, AT3G29300, AT3G29644, AT3G30460, AT3G30841, AT3G32160, AT3G32180, AT3G42148, AT3G42150, AT3G43280, AT3G43290, AT3G43583, AT3G44140,
AT3G44798, AT3G44840, AT3G44950, AT3G45420, AT3G45880, AT3G45965, AT3G46050, AT3G46070, AT3G47030, AT3G47800, AT3G47840, AT3G48120, AT3G48450, AT3G48460, AT3G48550, AT3G48810, AT3G49230, AT3G49830, AT3G49925, AT3G50140, AT3G50270, AT3G50650, AT3G50651, AT3G50682, AT3G50925,
AT3G51130, AT3G51220, AT3G51750, AT3G52285, AT3G52470, AT3G52680, AT3G53170, AT3G53370, AT3G53600, AT3G53970, AT3G54510, AT3G54625, AT3G54630, AT3G55350, AT3G55680, AT3G55840, AT3G55920, AT3G55930, AT3G55940, AT3G56120, AT3G56260, AT3G56270, AT3G56420, AT3G56590, AT3G57470,
AT3G57540, AT3G57570, AT3G57780, AT3G57980, AT3G59052, AT3G60410, AT3G60730, AT3G60805, AT3G60810, AT3G60897, AT3G60980, AT3G61010, AT3G61200, AT3G61560, AT3G61720, AT3G61826, AT3G61827, AT3G61829, AT3G62810, AT4G00160, AT4G00525, AT4G01270, AT4G01400, AT4G01410, AT4G01700,
AT4G02310, AT4G02370, AT4G02420, AT4G02655, AT4G02820, AT4G03460, AT4G03480, AT4G03610, AT4G04221, AT4G04223, AT4G04990, AT4G05270, AT4G05340, AT4G06744, AT4G07950, AT4G07965, AT4G08330, AT4G08555, AT4G08691, AT4G09340, AT4G09560, AT4G09580, AT4G09587, AT4G09649, AT4G10030,
AT4G10130, AT4G10140, AT4G10270, AT4G10390, AT4G10740, AT4G11270, AT4G11845, AT4G11870, AT4G11876, AT4G11911, AT4G12240, AT4G12290, AT4G12540, AT4G12600, AT4G12650, AT4G12890, AT4G13110, AT4G13615, AT4G13720, AT4G13990, AT4G14090, AT4G14096, AT4G14100, AT4G14290, AT4G14300,
AT4G14320, AT4G14330, AT4G14530, AT4G14840, AT4G15120, AT4G15460, AT4G15830, AT4G15840, AT4G16490, AT4G16855, AT4G17180, AT4G17260, AT4G17453, AT4G17540, AT4G17718, AT4G17760, AT4G18030, AT4G18680, AT4G19190, AT4G19410, AT4G19610, AT4G19890, AT4G20030, AT4G20190, AT4G20210,
AT4G20220, AT4G20840, AT4G21140, AT4G21580, AT4G21740, AT4G21926, AT4G22290, AT4G22350, AT4G22360, AT4G22380, AT4G22580, AT4G23030, AT4G23420, AT4G23540, AT4G23730, AT4G24130, AT4G24170, AT4G24231, AT4G25660, AT4G26040, AT4G26480, AT4G26550, AT4G27560, AT4G27720, AT4G28140,
AT4G28405, AT4G28410, AT4G29000, AT4G29310, AT4G29390, AT4G29400, AT4G29440, AT4G29640, AT4G29735, AT4G30040, AT4G30097, AT4G30100, AT4G30150, AT4G30780, AT4G31030, AT4G31441, AT4G31460, AT4G31470, AT4G31480, AT4G31760, AT4G31830, AT4G32342, AT4G32350, AT4G33060, AT4G34090,
AT4G34272, AT4G34412, AT4G34415, AT4G34480, AT4G34975, AT4G36010, AT4G36105, AT4G36510, AT4G36580, AT4G36945, AT4G37445, AT4G37550, AT4G37895, AT4G38030, AT4G38040, AT4G38260, AT4G38401, AT4G38405, AT4G38410, AT4G38560, AT4G38810, AT4G39170, AT4G39345, AT4G39404, AT4G39580,
AT4G39795, AT4G39810, AT4G39838, AT4G39952, AT5G01010, AT5G01170, AT5G01595, AT5G01670, AT5G01740, AT5G01780, AT5G01881, AT5G01910, AT5G01970, AT5G01980, AT5G02450, AT5G02615, AT5G02650, AT5G02870, AT5G03030, AT5G03660, AT5G04160, AT5G04170, AT5G04267, AT5G05180, AT5G05550,
AT5G05790, AT5G06440, AT5G06700, AT5G06750, AT5G06755, AT5G06810, AT5G06865, AT5G07135, AT5G07140, AT5G08315, AT5G08320, AT5G08360, AT5G08390, AT5G09960, AT5G10340, AT5G11000, AT5G11720, AT5G11770, AT5G11850, AT5G11900, AT5G11960, AT5G11980, AT5G12100, AT5G13030, AT5G13830,
AT5G14011, AT5G14230, AT5G14370, AT5G14540, AT5G14850, AT5G14860, AT5G15581, AT5G15740, AT5G15750, AT5G16200, AT5G16210, AT5G16235, AT5G16810, AT5G17070, AT5G17570, AT5G17830, AT5G18590, AT5G18850, AT5G19025, AT5G19370, AT5G19440, AT5G19740, AT5G20160, AT5G20225, AT5G20580,
AT5G20890, AT5G21020, AT5G22320, AT5G23430, AT5G23520, AT5G23610, AT5G23920, AT5G24165, AT5G24340, AT5G24460, AT5G24570, AT5G25070, AT5G25080, AT5G27980, AT5G28040, AT5G28442, AT5G28642, AT5G28720, AT5G33280, AT5G34829, AT5G35160, AT5G35830, AT5G35870, AT5G35960, AT5G37480,
AT5G37550, AT5G37750, AT5G38670, AT5G38710, AT5G38720, AT5G38730, AT5G38820, AT5G39090, AT5G39365, AT5G39370, AT5G39410, AT5G39640, AT5G39940, AT5G40310, AT5G40500, AT5G40540, AT5G40790, AT5G41350, AT5G41450, AT5G41590, AT5G41850, AT5G41950, AT5G42070, AT5G42570, AT5G42635,
AT5G42895, AT5G43410, AT5G44230, AT5G45910, AT5G45920, AT5G46600, AT5G46874, AT5G47290, AT5G47300, AT5G47380, AT5G47550, AT5G48020, AT5G48760, AT5G49110, AT5G49138, AT5G49370, AT5G49555, AT5G50020, AT5G50090, AT5G50423, AT5G51260, AT5G51440, AT5G51900, AT5G52970, AT5G53070,
AT5G53260, AT5G54165, AT5G54210, AT5G54720, AT5G54830, AT5G54970, AT5G55220, AT5G55505, AT5G55508, AT5G55855, AT5G56140, AT5G56940, AT5G57300, AT5G57310, AT5G58000, AT5G58020, AT5G58100, AT5G58210, AT5G58530, AT5G60460, AT5G60680, AT5G60990, AT5G61140, AT5G61290, AT5G61412,
AT5G62060, AT5G62200, AT5G62340, AT5G62580, AT5G63130, AT5G63370, AT5G63410, AT5G63690, AT5G64320, AT5G64480, AT5G65300, AT5G65620, AT5G65650, AT5G65860, AT5G65880, AT5G66053, AT5G66060, AT5G66810, AT5G66840, AT5G67020, AT5G67411, AT5G67455, AT5G67630, ATAF1, ATB' GAMMA,
ATCHR12, ATERDJ3A, ATG8E, ATGRIP, ATGSTF13, AtIPCS3, ATK2, ATL43, ATMAP4K ALPHA1, ATPD, ATPUP13, ATRER1C1, ATS, ATX1, ATXR6, ATZW10, AXS2, B160, B73, BAM6, BBX21, BCA5, BETA-VPE, BGAL3, BGLU3,
bHLH093, BIO1, BIOF, BON2, BPM4, BRCC36A, BRU6, BSK10, BSK11, BSK7, BSK9, BT3, BUBR1, BZIP25, BZO1, CAK4, CBL3, CCD7, CcdA, CCP2, CCR1, CDC48C, CDI, CDKB1;2, CEL5,
CER9, CESA1, CESA2, CESA5, CEV1, ChlAKR, CHR1, CIL, CINV1, CIP7, CIPK18, CK1, CKA3, ckl4, CKS, CLE14, CLE16, CLE43, CLH2, CLPP6, CNGC10, CNGC15, CNGC18, CNX2, COB,
COPT3, COR47, COS1, CPB, CPK15, CPK16, CPK4, Cpn60alpha2, cPT4, CRK32, CRK42, CRR21, CSI1, CSTF77, CXE17, CXIP2, CXIP4, cycp3;1, CYP706A1, CYP714A2, CYP716A2, CYP71B10, CYP77B1, CYP96A5, CYSB,
DDB2, DEAR2, DEAR3, DGK7, DGR2, DHS1, DIC3, DPA4, DRB4, DRT112, EC1.4, EDA3, ELC, ELF4-L1, emb1129, emb1379, EMB1674, EMB175, EMB1789, EMB2219, emb2411, EMB2730, emb2742, EMB2771, EMB2795,
EMB3135, EMB3143, EMB93, EML3, ENODL14, ENODL16, ENODL17, ENODL19, ERD1, ERD10, ERD3, ERF11, ESE2, ETFBETA, ETP1, EULS3, EXLA2, EXO84B, EXPA12, EXPA14, EXPA21, EXPB3, EYE, FACE2, FAP3,
FATB, FBS1, FBW2, Fes1C, FHIT, FIO1, FIP1, FLA15, FLA16, FLA18, FOLT1, FP6, FRI, FRS2, FRS6, FU, FUT8, G6PD5, GAD2, GALS1, GAPB, GATA12, GATL3, GATL5, GAUT1,
GAUT15, GAUT9, GC1, GCL1, GDPD4, GDU4, GDU6, GH3.1, GH9A1, GH9B18, GH9B5, GH9B7, GH9B8, GIK, GIP1, GLCAK, GLDH, GLIP6, GolS3, GOS12, GPP1, GSA1, GSL1, GSTU23, GSTU6,
GT18, GTE7, GulLO1, GUS2, HAC5, HAI3, HAL3A, HAP6, HAT14, HB-3, HB26, HDA9, HK3, HKL3, HL, HPR3, HSF1, HSFA3, HTA12, HTB2, HVA22D, HVA22E, ILP1, IP5PII, IQD16,
IQD3, J3, KCO3, KEA2, KEA4, KIWI, KNAT3, LBA1, LBD9, LCR75, LEA14, LEW3, LGT9, LHCB2.3, LHCB6, LIP1, LKP2, LOH1, LOI1, LPP2, LRL3, LRR XI-23, LRS1, LSF1, LSH2,
LSU1, LSU3, LTI30, LTI78, LUP1, MAML-4, MAPKKK14, MAPR2, MCT2, MED22B, MEE25, MEE26, MEE48, MEE50, MEF20, MES3, MES6, MGT4, MGT7, MIR168b, MIR777, MIS12, MLO3, MLP168, MORF1,
MORF3, MOT2, MPK20, MRLK, MRPL11, MSL3, MSR1, MSR2, MTHFR2, mtHsc70-1, MTO1, MTO2, MTO3, MUR1, MUR3, MYB12, MYB65, NAC048, NAC060, NAC2, NAGK, NAKR3, NATA1, NBP35, NCRK,
NDF5, NDL2, NDL3, NEK1, NEK3, Nek7, NF-YB3, NG1, NHL1, NHL3, NIMIN-2, NKS1, NodGS, NOL, NP3, NRAMP2, NRS/ER, NUDT6, NUDX1, OEP16-1, OEP7, OFP12, OGG1, OPR1, OPR2,
OPT4, ORC1B, ORP1C, OTP43, OVA5, OXA1, P58IPK, PAB6, PAD2, PAO3, PAO5, PAP15, PAP25, PAPS3, PDC3, PDCB1, PDCB4, PDF1.5, PDIL1-5, PDIL5-1, PDV1, PERK14, PERK15, PERK4, PEX13,
PFK5, PGL34, PGPS2, PGR5, PHB3, PHOT2, Phox1, Phox4, PHS1, PHT1;7, PI-4KBETA2, PI4K GAMMA 1, PIF3, PIP1;4, PIS2, PLA-I{beta]2, PLP3a, PLP3b, PLS, PME38, PMM, PMT6, PnsL2, POLA3, POM1,
PP2CG1, PPa4, PPC4, PRA1.B1, PRA1.B2, PRA1.B4, PRA1.F4, PRA1.G1, PREP2, PRF5, PRHA, PRK5, PRMT11, PRP4, PRS3, PSAD-2, PSBO1, PTAC13, PTP1, PTR1, PUP14, PWP2, PYD4, PYL7, QUA1,
QWRF9, RAB18, RAB1C, RABH1a, RABH1d, RACK1C_AT, RAD23A, RAD23B, RAD9, RALFL24, RAP2.10, RAP2.6, RAS1, RBL3, RCAR1, RECQ4A, RGP2, RHA1, RHA3A, RHA3B, RHL41, RHM1, RHS12, RIBA2, RKL1,
RKP, RLK, RLK902, ROC3, ROF1, ROPGEF11, ROS3, RPE, RR10, RS31a, RSR4, RSW10, RSZ22, RTNLB13, RWA2, SARA1A, SAUR26, SBP3, SCAMP2, SCL28, SCL8, SCO3, SCP2, SDG20, SDH4,
SEC15A, SERAT1;1, SGT, SGT1B, SHN2, SHV2, SHY2, SIP1, SK13, sks15, sks5, SKS6, SLAH1, SLK1, SLT1, SNRK2.1, SNRK2.5, SOL1, SOS5, SOX, SPA2, SPDS3, SPHK2, SPL1, SPPL4,
SPPL5, SRF8, SRO1, SRPK4, SSR16, STN8, STR16, STV1, SUC7, SUN2, SUS2, SUT2, SUVR4, SVL4, SVR1, SWEET9, SWI3C, TAF12, TAP38, TAR1, TBL2, TBL23, TBL43, TCP17, TES,
TEX1, THH1, Tic20-I, TIM13, TIM17-1, TIM9, TLP-3, TLP2, TMN7, TOC64-V, TOM3, TOP3A, TOR, TPI, TPPI, TPR2, TPR3, TPS10, TRFL5, TRM25, TRXF1, TRZ1, TT5, TTN5, U2.2,
U2AF35B, UBP18, UBP6, UBP7, UCC3, UCNL, UCP3, UDG4, UGT71B6, UGT78D3, UGT85A5, UMAMIT16-psi, UMAMIT2, UMAMIT43-psi, UMAMIT44, UMAMIT9, UNE2, UPL2, UVI4, VAB1, VDAC5, VHA-A3, VLN3, VPS20.2, VTE5,
WAG1, WEE1, WIH1, WIP3, WOX13, WPP1, WRKY48, WRKY8, XIB, XPB2, XRCC2, XT2, XTH8, XXT4, XXT5, YUC7, YY1, ZFP8, ZWI

Family: AP2EREBP
Product: Integrase-type DNA-binding superfamily protein
GEO sample: GSM1925034
